# Ramipril Metabolism Pathway

Organism: Rattus norvegicus
Source: SMPDB, Enrichment Map gene sets
Note: members projected from human orthologs

Genes (1):
- Ace (angiotensin I converting enzyme)

Identifier: SMP0000597
